Relations of Homo sapiens MTAP in curated interaction databases, through Pathway Commons

MTAP interacts with AGR2 (BioGRID) [PMID 30575818]; AIMP2 (BioGRID) [PMID 35546148]; ANXA6 (BioGRID) [PMID 22863883]; APEX1 (BioGRID) [PMID 24981860]; APPBP2 (BioGRID) [PMID 33961781]; AR (BioGRID) [PMID 34585037]; ARF4 (BioGRID) [PMID 26344197]; ARID3A (IntAct/BioGRID) [PMID 24981860]; ARID3B (BioGRID) [PMID 24981860]; ASS1 (BioGRID) [PMID 26344197]; ASXL1 (BioGRID) [PMID 36180891]; ASXL2 (BioGRID) [PMID 36180891]; ASXL3 (BioGRID) [PMID 36180891]; ATF1 (BioGRID) [PMID 25192599]; ATF2 (BIND) [PMID 15546613]; ATP6V1A (BioGRID) [PMID 22863883]; BAP1 (BioGRID) [PMID 35446349]; CAV1 (IntAct/BioGRID) [PMID 31980649]; CDC25A (IntAct/BioGRID) [PMID 21988832]; CENPH (IntAct/BioGRID) [PMID 25416956]; CEP170 (IntAct/BioGRID) [PMID 26638075]; CFL1 (BioGRID) [PMID 22863883]; CHRAC1 (BioGRID) [PMID 22863883]; CNN2 (BioGRID) [PMID 26344197]; CSE1L (BioGRID) [PMID 26344197].
MTAP interacts with CUTA (BioGRID) [PMID 22863883]; CYRIB (BioGRID) [PMID 26344197]; DAZAP1 (BioGRID) [PMID 26344197]; DYNC1LI1 (BioGRID) [PMID 28718761]; E2F1 (BIND) [PMID 11799067]; E2F4 (BIND) [PMID 11799067, 15525513, 15782160]; EFHD2 (BioGRID) [PMID 18346207]; EIF2B1 (BioGRID) [PMID 26344197]; ELAVL1 (BioGRID) [PMID 19322201]; EMC3 (IntAct/BioGRID) [PMID 32296183]; FOLH1 (IntAct/BioGRID) [PMID 21988832]; FUS (BioGRID) [PMID 25192599]; GLRX (BioGRID) [PMID 26344197]; GMPS (BioGRID) [PMID 22863883]; GNPDA2 (BioGRID) [PMID 26344197]; GOT1 (BioGRID) [PMID 22863883]; HINT1 (BioGRID) [PMID 26344197]; HPRT1 (BioGRID) [PMID 22863883]; HSPA1A (BioGRID) [PMID 32687490]; HSPA1B (BioGRID) [PMID 32687490]; HSPA7 (BioGRID) [PMID 32687490]; JUN (BIND/IntAct) [PMID 15546613, 25609649]; KAT6A (BioGRID) [PMID 36180891]; KDM4C (IntAct/BioGRID) [PMID 24981860]; KLK7 (BioGRID) [PMID 33961781].
MTAP interacts with LYPLA2 (BioGRID) [PMID 26344197]; LYRM1 (IntAct/BioGRID) [PMID 21988832]; MAP1LC3A (IntAct) [PMID 20562859]; MCM2 (BioGRID) [PMID 25963833]; MECP2 (BIND) [PMID 14633992]; MTPN (BioGRID) [PMID 22863883]; MYLIP (HPRD) [PMID 12826659]; NAXD (BioGRID) [PMID 26344197]; NCOR1 (BIND) [PMID 15729358]; NCOR2 (BIND) [PMID 15729358]; NEURL4 (IntAct) [PMID 29426014]; NT5C3A (BioGRID) [PMID 33961781]; PCMT1 (BioGRID) [PMID 26344197]; PDIA3 (BioGRID) [PMID 22863883]; PIAS2 (BIND) [PMID 15580267]; PIH1D1 (BioGRID) [PMID 28515276]; PLEKHA4 (BioGRID) [PMID 31091453]; PNP (BioGRID) [PMID 22863883]; POLR2A (BIND) [PMID 15899964]; PPIL3 (BioGRID) [PMID 26344197]; PRNP (IntAct/BioGRID) [PMID 29791485]; RAB1A (BioGRID) [PMID 22863883]; RBL2 (BIND) [PMID 15525513]; RBM12 (BioGRID) [PMID 26344197]; RECQL4 (BioGRID) [PMID 29229926].
MTAP interacts with RELB (IntAct/BioGRID) [PMID 21988832]; SCLT1 (IntAct/BioGRID) [PMID 26638075]; SH3GL3 (IntAct/BioGRID) [PMID 31980649]; SNX12 (BioGRID) [PMID 26344197]; SNX3 (BioGRID) [PMID 26344197]; SOX2 (BioGRID) [PMID 34732716]; SUMO3 (BioGRID) [PMID 26344197]; SUMO4 (BioGRID) [PMID 26344197]; TAF1 (BIND) [PMID 15899964]; TAGLN2 (BioGRID) [PMID 26344197]; TAGLN3 (BioGRID) [PMID 26344197]; TALDO1 (BioGRID) [PMID 26344197]; TENT5C (BioGRID) [PMID 32963011]; TRIM25 (BioGRID) [PMID 29117863]; TRIM67 (BioGRID) [PMID 36215168]; UBE2D2 (BioGRID) [PMID 26344197]; UBE2H (BioGRID) [PMID 22863883]; UBE3A (IntAct/BioGRID) [PMID 22645313, 29426014]; UFM1 (BioGRID) [PMID 26344197]; UROD (BioGRID) [PMID 22863883]; VCP (BioGRID) [PMID 29599191]; ZRANB1 (BioGRID) [PMID 35944360].